Transcription factor: ZNF701 (zinc finger protein 701)
Species: Homo sapiens
Database: ChEA3 tissue library, colon
Content: genes co-expressed with the factor in samples of this tissue

Co-expressed genes (300):
ZNF808 ZNF141 HMBOX1 ZNF28 MCTP2 ZNF605 ZNF573 ZC3H6 BAZ2B ZNF813 POLR1HASP ZNF845 ZNF417 ZNF254 RP11-504P24.3 ZNF525 RRN3P3 RP11-252A24.2 ZNF611 ZNF790 ZNF814 CHFR RP11-526A4.1 ZNF675 ZNF91
INO80D ZNF736 ZNF718 PLA2R1 ZNF765 ANK3 NCOR1 BMS1P1 ZNF44 ANO5 ACOT11 MLYCD ZNF154 TTC6 ZNF345 CCDC180 MRPS31P5 PGGT1B ZNF549 LRIG2 BX004987.1 ZNF529 ZNF717 LINC01347 ARHGEF38
ZNF571 ZC3H12B USF3 PDXDC2P GTF2IP12 ASXL3 SCN1A ZNF19 PLEKHM3 AC005154.7 SYT16 SCAND2P ZFP30 ZNF462 HMGN2P46 METTL21EP CTTNBP2NL LINC00680 SLC71A3P RP11-52B19.10 PKD2L2 TIMM23B RP11-1023L17.1 ZNF468 AC002429.5
SMIM31 SBF2 AC093642.5 TAB3 SLC35A3 CCDC200 TPM3P9 TMEM260 KIF27 TMC3 LRRC37A ZNF816 ZNF891 TPTEP1 RP11-15B24.5 RGS9 IPO5P1 CACNB2 CH17-472G23.4 ZNF470 ZNF761 RP1-274L7.4 CDH9 SPDYE5 GK5
ZFP14 ZNF264 CC2D2B OR7E126P PRELID2 FKBP4P1 ZNF681 BP-2189O9.2 HYCC2 GOLGA8R EPC1 RP11-755J8.1 TTC39B ZKSCAN7 GPR37L1 DPY19L2P2 ANKRD20A5P DNM1P51 CAMK2A PLCE1 RRN3P1 CTD-2245F17.3 LASP1NB RHEX CARD14
ZNF550 PFN1P2 R3HDML CPHL1P GANC DNAH7 MAPKAPK5 BCLAF3 ZNF780B DIAPH2 HEATR4 AKAP13 NOTCH2NLA ZNF350 AMZ1 EVI5 MPV17L INSL6 ZNF169 ZNF383 LRRC77P ZNF320 RP11-726G1.1 PPARGC1A FDPSP7
RP11-454P7.3 LCORL SCAPER ZNF785 SERTAD4BP SLC19A3 ZNF737 NSUN3 LRRC7 RPS3AP34 UBE2Q2P2 RP11-167N24.3 ZNF137P EXO5 RBFOX1 NBPF1 CHD9 ZNF43 CECR7 TPH1 ZNF160 RABGAP1L RP11-1396O13.1 BMS1P2 ZNF788P
GUSBP2 AC007875.2 CEP164P1 CFLAR PARGP1 EIF4ENIF1 FRRS1L ANKRD20A17P RP11-480I12.9 NOS2P3 FAM161B PPP2R2B SHISAL2A ANKRD20A11P ZNF774 CTD-2311M21.2 CNTN4 LRCH3 RASEF PLEKHA5 DMAC2L RP11-646I6.3 RP11-381O7.3 DNAJB13 XKR4
ATAD2B CSPG4P12 SUZ12P1 DAPK2 KHDRBS2 ZNF649 PTEN PDE4DIP TAC4 FGD4 RP11-586D19.1 TMF1 PCLO C2orf92 PHC3 ENPP7P8 SULT1B1 RP11-260N14.1 DNAI4 MDM4 BCORP1 SEPTIN14P19 SRGAP1 ALG11 CTC-527H23.1
TIRAP RP3-449O17.1 SPDYE1 RPL18P10 CDKL1 FOXP1 DNAJC16 SEC22B USP8 FMN1 NR2E3 PPIP5K2 SYTL2 ANKRD30BP2 FBXL20 IYD PEX5L DLEU1 C3orf85 NPM1P43 LRRC37BP1 ADRA1A ACSM4 ANKRD20A7P RP1-283E3.4
CTXND1 ZNF875 ZNF480 YIPF4 FER1L5 ZNF518A ZNF506 R3HDM2 USP3 CCDC144BP SLC47A1 ZNF969P ADAM20P1 AF131215.1 AC068279.3 ZNF321P PEAK1 TRIM56 PUS7L RP11-124L9.2 POLK BMS1P4 CH17-472G23.2 RP11-244E17.1 MAP3K13
FAM47E DIS3L2 ZNF326 TPTE2P2 COX7BP2 RP11-9J18.1 ZNF527 ERICH3 VDAC1P8 SYNJ2BP GTF2IP7 ZNF404 GPR82 ZNF442 SHPRH ZNF486 SMIM8 ALPK1 UHRF2P1 ZNF841 LRRC37A2 SMAD2 GOLGA2P11 SPECC1L-ADORA2A SLC44A3-AS1
